intracellular membrane-bounded organelle (GO:0043231) (part 2 of 2)
Homo sapiens, miEAA, GO Annotations indirect mature

microRNAs, continued:
hsa-miR-4725-3p, hsa-miR-4725-5p, hsa-miR-4726-3p, hsa-miR-4726-5p, hsa-miR-4727-3p, hsa-miR-4727-5p, hsa-miR-4728-3p, hsa-miR-4728-5p, hsa-miR-4729, hsa-miR-4730, hsa-miR-4731-3p, hsa-miR-4731-5p, hsa-miR-4732-3p, hsa-miR-4732-5p, hsa-miR-4733-3p, hsa-miR-4733-5p, hsa-miR-4734, hsa-miR-4735-3p, hsa-miR-4735-5p, hsa-miR-4736, hsa-miR-4738-3p, hsa-miR-4738-5p, hsa-miR-4739, hsa-miR-4740-3p, hsa-miR-4741,
hsa-miR-4742-3p, hsa-miR-4742-5p, hsa-miR-4743-3p, hsa-miR-4743-5p, hsa-miR-4744, hsa-miR-4745-3p, hsa-miR-4745-5p, hsa-miR-4746-3p, hsa-miR-4746-5p, hsa-miR-4747-3p, hsa-miR-4747-5p, hsa-miR-4748, hsa-miR-4749-3p, hsa-miR-4749-5p, hsa-miR-4750-3p, hsa-miR-4751, hsa-miR-4752, hsa-miR-4753-3p, hsa-miR-4753-5p, hsa-miR-4754, hsa-miR-4755-3p, hsa-miR-4755-5p, hsa-miR-4756-3p, hsa-miR-4756-5p, hsa-miR-4757-3p,
hsa-miR-4757-5p, hsa-miR-4758-3p, hsa-miR-4759, hsa-miR-4760-3p, hsa-miR-4760-5p, hsa-miR-4761-3p, hsa-miR-4761-5p, hsa-miR-4762-3p, hsa-miR-4762-5p, hsa-miR-4763-3p, hsa-miR-4763-5p, hsa-miR-4764-3p, hsa-miR-4764-5p, hsa-miR-4765, hsa-miR-4766-5p, hsa-miR-4767, hsa-miR-4768-3p, hsa-miR-4768-5p, hsa-miR-4769-3p, hsa-miR-4769-5p, hsa-miR-4770, hsa-miR-4771, hsa-miR-4772-3p, hsa-miR-4772-5p, hsa-miR-4773,
hsa-miR-4774-3p, hsa-miR-4774-5p, hsa-miR-4775, hsa-miR-4776-3p, hsa-miR-4776-5p, hsa-miR-4777-3p, hsa-miR-4777-5p, hsa-miR-4778-3p, hsa-miR-4778-5p, hsa-miR-4779, hsa-miR-4780, hsa-miR-4781-3p, hsa-miR-4781-5p, hsa-miR-4782-3p, hsa-miR-4782-5p, hsa-miR-4783-5p, hsa-miR-4784, hsa-miR-4785, hsa-miR-4786-3p, hsa-miR-4786-5p, hsa-miR-4787-5p, hsa-miR-4788, hsa-miR-4789-3p, hsa-miR-4789-5p, hsa-miR-4790-3p,
hsa-miR-4791, hsa-miR-4793-3p, hsa-miR-4793-5p, hsa-miR-4794, hsa-miR-4795-3p, hsa-miR-4795-5p, hsa-miR-4796-3p, hsa-miR-4796-5p, hsa-miR-4797-3p, hsa-miR-4797-5p, hsa-miR-4798-3p, hsa-miR-4799-3p, hsa-miR-4799-5p, hsa-miR-4800-5p, hsa-miR-4801, hsa-miR-4802-3p, hsa-miR-4802-5p, hsa-miR-4803, hsa-miR-4804-3p, hsa-miR-483-3p, hsa-miR-483-5p, hsa-miR-484, hsa-miR-485-3p, hsa-miR-485-5p, hsa-miR-486-3p,
hsa-miR-486-5p, hsa-miR-487a-3p, hsa-miR-487a-5p, hsa-miR-487b-5p, hsa-miR-488-3p, hsa-miR-488-5p, hsa-miR-489-3p, hsa-miR-490-3p, hsa-miR-490-5p, hsa-miR-491-5p, hsa-miR-492, hsa-miR-493-3p, hsa-miR-493-5p, hsa-miR-494-3p, hsa-miR-494-5p, hsa-miR-495-3p, hsa-miR-495-5p, hsa-miR-496, hsa-miR-497-3p, hsa-miR-497-5p, hsa-miR-498-5p, hsa-miR-4999-3p, hsa-miR-4999-5p, hsa-miR-499a-3p, hsa-miR-499a-5p,
hsa-miR-499b-5p, hsa-miR-5000-3p, hsa-miR-5000-5p, hsa-miR-5001-3p, hsa-miR-5001-5p, hsa-miR-5002-3p, hsa-miR-5002-5p, hsa-miR-5003-3p, hsa-miR-5003-5p, hsa-miR-5004-3p, hsa-miR-5004-5p, hsa-miR-5006-3p, hsa-miR-5006-5p, hsa-miR-5007-3p, hsa-miR-5007-5p, hsa-miR-5008-3p, hsa-miR-5008-5p, hsa-miR-5009-3p, hsa-miR-5009-5p, hsa-miR-500a-3p, hsa-miR-500a-5p, hsa-miR-500b-3p, hsa-miR-500b-5p, hsa-miR-501-3p, hsa-miR-501-5p,
hsa-miR-5010-3p, hsa-miR-5010-5p, hsa-miR-5011-3p, hsa-miR-5011-5p, hsa-miR-502-3p, hsa-miR-502-5p, hsa-miR-503-3p, hsa-miR-503-5p, hsa-miR-504-3p, hsa-miR-504-5p, hsa-miR-5047, hsa-miR-505-3p, hsa-miR-505-5p, hsa-miR-506-3p, hsa-miR-506-5p, hsa-miR-507, hsa-miR-508-3p, hsa-miR-508-5p, hsa-miR-5087, hsa-miR-5088-3p, hsa-miR-5088-5p, hsa-miR-5089-3p, hsa-miR-5089-5p, hsa-miR-509-3-5p, hsa-miR-509-3p,
hsa-miR-509-5p, hsa-miR-5090, hsa-miR-5091, hsa-miR-5092, hsa-miR-5093, hsa-miR-5094, hsa-miR-510-3p, hsa-miR-510-5p, hsa-miR-5100, hsa-miR-511-3p, hsa-miR-511-5p, hsa-miR-512-3p, hsa-miR-512-5p, hsa-miR-513a-3p, hsa-miR-513a-5p, hsa-miR-513b-3p, hsa-miR-513b-5p, hsa-miR-513c-3p, hsa-miR-513c-5p, hsa-miR-514a-3p, hsa-miR-514a-5p, hsa-miR-514b-3p, hsa-miR-514b-5p, hsa-miR-515-3p, hsa-miR-515-5p,
hsa-miR-516a-3p, hsa-miR-516a-5p, hsa-miR-516b-3p, hsa-miR-516b-5p, hsa-miR-5186, hsa-miR-5187-3p, hsa-miR-5187-5p, hsa-miR-5189-3p, hsa-miR-5189-5p, hsa-miR-518a-5p, hsa-miR-518c-5p, hsa-miR-518d-5p, hsa-miR-518e-5p, hsa-miR-518f-5p, hsa-miR-5190, hsa-miR-5191, hsa-miR-5192, hsa-miR-5193, hsa-miR-5194, hsa-miR-5195-3p, hsa-miR-5195-5p, hsa-miR-5196-3p, hsa-miR-5196-5p, hsa-miR-5197-3p, hsa-miR-5197-5p,
hsa-miR-519a-3p, hsa-miR-519a-5p, hsa-miR-519b-3p, hsa-miR-519b-5p, hsa-miR-519c-3p, hsa-miR-519c-5p, hsa-miR-519d-3p, hsa-miR-519d-5p, hsa-miR-519e-3p, hsa-miR-519e-5p, hsa-miR-520a-3p, hsa-miR-520a-5p, hsa-miR-520b-3p, hsa-miR-520c-3p, hsa-miR-520c-5p, hsa-miR-520d-3p, hsa-miR-520d-5p, hsa-miR-520e-3p, hsa-miR-520f-3p, hsa-miR-520f-5p, hsa-miR-520g-3p, hsa-miR-520g-5p, hsa-miR-520h, hsa-miR-521, hsa-miR-522-3p,
hsa-miR-522-5p, hsa-miR-523-3p, hsa-miR-523-5p, hsa-miR-524-3p, hsa-miR-524-5p, hsa-miR-525-3p, hsa-miR-525-5p, hsa-miR-526a-5p, hsa-miR-526b-3p, hsa-miR-526b-5p, hsa-miR-527, hsa-miR-532-3p, hsa-miR-532-5p, hsa-miR-539-3p, hsa-miR-539-5p, hsa-miR-541-3p, hsa-miR-541-5p, hsa-miR-542-3p, hsa-miR-542-5p, hsa-miR-543, hsa-miR-544a, hsa-miR-544b, hsa-miR-545-3p, hsa-miR-545-5p, hsa-miR-548a-3p,
hsa-miR-548a-5p, hsa-miR-548aa, hsa-miR-548ab, hsa-miR-548ac, hsa-miR-548ad-5p, hsa-miR-548ae-3p, hsa-miR-548ae-5p, hsa-miR-548ag, hsa-miR-548ah-3p, hsa-miR-548ah-5p, hsa-miR-548ai, hsa-miR-548aj-3p, hsa-miR-548aj-5p, hsa-miR-548ak, hsa-miR-548al, hsa-miR-548am-3p, hsa-miR-548am-5p, hsa-miR-548an, hsa-miR-548ao-3p, hsa-miR-548ao-5p, hsa-miR-548ap-3p, hsa-miR-548ap-5p, hsa-miR-548aq-3p, hsa-miR-548aq-5p, hsa-miR-548ar-3p,
hsa-miR-548ar-5p, hsa-miR-548as-3p, hsa-miR-548as-5p, hsa-miR-548at-3p, hsa-miR-548at-5p, hsa-miR-548au-3p, hsa-miR-548au-5p, hsa-miR-548av-3p, hsa-miR-548av-5p, hsa-miR-548aw, hsa-miR-548ax, hsa-miR-548ay-3p, hsa-miR-548ay-5p, hsa-miR-548az-3p, hsa-miR-548az-5p, hsa-miR-548b-3p, hsa-miR-548b-5p, hsa-miR-548ba, hsa-miR-548bb-3p, hsa-miR-548bb-5p, hsa-miR-548c-3p, hsa-miR-548c-5p, hsa-miR-548d-3p, hsa-miR-548d-5p, hsa-miR-548e-3p,
hsa-miR-548e-5p, hsa-miR-548f-3p, hsa-miR-548f-5p, hsa-miR-548g-3p, hsa-miR-548g-5p, hsa-miR-548h-3p, hsa-miR-548h-5p, hsa-miR-548i, hsa-miR-548j-3p, hsa-miR-548j-5p, hsa-miR-548k, hsa-miR-548l, hsa-miR-548m, hsa-miR-548n, hsa-miR-548o-3p, hsa-miR-548o-5p, hsa-miR-548p, hsa-miR-548q, hsa-miR-548s, hsa-miR-548t-3p, hsa-miR-548t-5p, hsa-miR-548u, hsa-miR-548v, hsa-miR-548w, hsa-miR-548x-3p,
hsa-miR-548x-5p, hsa-miR-548y, hsa-miR-548z, hsa-miR-550a-3-5p, hsa-miR-550a-3p, hsa-miR-550a-5p, hsa-miR-550b-2-5p, hsa-miR-550b-3p, hsa-miR-551a, hsa-miR-551b-3p, hsa-miR-551b-5p, hsa-miR-552-3p, hsa-miR-552-5p, hsa-miR-554, hsa-miR-555, hsa-miR-556-3p, hsa-miR-556-5p, hsa-miR-557, hsa-miR-5571-3p, hsa-miR-5571-5p, hsa-miR-5572, hsa-miR-5579-3p, hsa-miR-5579-5p, hsa-miR-558, hsa-miR-5580-3p,
hsa-miR-5580-5p, hsa-miR-5581-3p, hsa-miR-5581-5p, hsa-miR-5582-3p, hsa-miR-5582-5p, hsa-miR-5583-3p, hsa-miR-5583-5p, hsa-miR-5584-3p, hsa-miR-5584-5p, hsa-miR-5585-3p, hsa-miR-5585-5p, hsa-miR-5586-3p, hsa-miR-5586-5p, hsa-miR-5587-3p, hsa-miR-5587-5p, hsa-miR-5588-3p, hsa-miR-5588-5p, hsa-miR-5589-3p, hsa-miR-5589-5p, hsa-miR-559, hsa-miR-5590-3p, hsa-miR-5590-5p, hsa-miR-5591-3p, hsa-miR-5591-5p, hsa-miR-561-3p,
hsa-miR-561-5p, hsa-miR-562, hsa-miR-563, hsa-miR-564, hsa-miR-567, hsa-miR-568, hsa-miR-5680, hsa-miR-5681a, hsa-miR-5681b, hsa-miR-5682, hsa-miR-5683, hsa-miR-5684, hsa-miR-5685, hsa-miR-5687, hsa-miR-5688, hsa-miR-5689, hsa-miR-569, hsa-miR-5690, hsa-miR-5691, hsa-miR-5692a, hsa-miR-5692b, hsa-miR-5692c, hsa-miR-5693, hsa-miR-5694, hsa-miR-5695,
hsa-miR-5696, hsa-miR-5697, hsa-miR-5698, hsa-miR-5699-3p, hsa-miR-5699-5p, hsa-miR-570-3p, hsa-miR-570-5p, hsa-miR-5700, hsa-miR-5701, hsa-miR-5702, hsa-miR-5703, hsa-miR-5704, hsa-miR-5706, hsa-miR-5707, hsa-miR-5708, hsa-miR-571, hsa-miR-572, hsa-miR-573, hsa-miR-5739, hsa-miR-574-3p, hsa-miR-574-5p, hsa-miR-575, hsa-miR-576-3p, hsa-miR-576-5p, hsa-miR-577,
hsa-miR-578, hsa-miR-5787, hsa-miR-579-3p, hsa-miR-580-3p, hsa-miR-580-5p, hsa-miR-581, hsa-miR-582-3p, hsa-miR-582-5p, hsa-miR-583, hsa-miR-584-3p, hsa-miR-584-5p, hsa-miR-585-3p, hsa-miR-585-5p, hsa-miR-586, hsa-miR-587, hsa-miR-588, hsa-miR-589-3p, hsa-miR-589-5p, hsa-miR-590-3p, hsa-miR-590-5p, hsa-miR-591, hsa-miR-592, hsa-miR-593-3p, hsa-miR-595, hsa-miR-596,
hsa-miR-597-3p, hsa-miR-597-5p, hsa-miR-598-3p, hsa-miR-598-5p, hsa-miR-599, hsa-miR-600, hsa-miR-602, hsa-miR-603, hsa-miR-604, hsa-miR-605-3p, hsa-miR-605-5p, hsa-miR-606, hsa-miR-6069, hsa-miR-607, hsa-miR-6070, hsa-miR-6071, hsa-miR-6072, hsa-miR-6073, hsa-miR-6074, hsa-miR-6076, hsa-miR-6077, hsa-miR-6078, hsa-miR-6079, hsa-miR-608, hsa-miR-6080,
hsa-miR-6081, hsa-miR-6082, hsa-miR-6083, hsa-miR-6084, hsa-miR-6085, hsa-miR-6086, hsa-miR-6088, hsa-miR-6089, hsa-miR-609, hsa-miR-6090, hsa-miR-610, hsa-miR-611, hsa-miR-612, hsa-miR-6124, hsa-miR-6125, hsa-miR-6126, hsa-miR-6127, hsa-miR-6128, hsa-miR-6129, hsa-miR-613, hsa-miR-6130, hsa-miR-6131, hsa-miR-6132, hsa-miR-6133, hsa-miR-6134,
hsa-miR-615-3p, hsa-miR-615-5p, hsa-miR-616-3p, hsa-miR-616-5p, hsa-miR-6165, hsa-miR-617, hsa-miR-618, hsa-miR-619-3p, hsa-miR-619-5p, hsa-miR-620, hsa-miR-621, hsa-miR-622, hsa-miR-623, hsa-miR-624-3p, hsa-miR-624-5p, hsa-miR-625-5p, hsa-miR-626, hsa-miR-627-3p, hsa-miR-627-5p, hsa-miR-628-3p, hsa-miR-628-5p, hsa-miR-629-3p, hsa-miR-629-5p, hsa-miR-630, hsa-miR-631,
hsa-miR-632, hsa-miR-633, hsa-miR-634, hsa-miR-635, hsa-miR-636, hsa-miR-637, hsa-miR-638, hsa-miR-640, hsa-miR-641, hsa-miR-642a-3p, hsa-miR-642a-5p, hsa-miR-642b-3p, hsa-miR-642b-5p, hsa-miR-643, hsa-miR-644a, hsa-miR-645, hsa-miR-646, hsa-miR-647, hsa-miR-648, hsa-miR-649, hsa-miR-6499-3p, hsa-miR-6499-5p, hsa-miR-650, hsa-miR-6500-3p, hsa-miR-6500-5p,
hsa-miR-6501-3p, hsa-miR-6501-5p, hsa-miR-6502-3p, hsa-miR-6502-5p, hsa-miR-6503-5p, hsa-miR-6504-3p, hsa-miR-6504-5p, hsa-miR-6505-3p, hsa-miR-6505-5p, hsa-miR-6506-5p, hsa-miR-6507-3p, hsa-miR-6507-5p, hsa-miR-6508-3p, hsa-miR-6508-5p, hsa-miR-6509-3p, hsa-miR-6509-5p, hsa-miR-651-3p, hsa-miR-651-5p, hsa-miR-6510-5p, hsa-miR-6511a-3p, hsa-miR-6511a-5p, hsa-miR-6511b-3p, hsa-miR-6511b-5p, hsa-miR-6512-3p, hsa-miR-6512-5p,
hsa-miR-6513-3p, hsa-miR-6513-5p, hsa-miR-6514-3p, hsa-miR-6514-5p, hsa-miR-6515-3p, hsa-miR-6515-5p, hsa-miR-6516-3p, hsa-miR-6516-5p, hsa-miR-652-3p, hsa-miR-653-3p, hsa-miR-653-5p, hsa-miR-654-3p, hsa-miR-654-5p, hsa-miR-655-3p, hsa-miR-655-5p, hsa-miR-656-3p, hsa-miR-656-5p, hsa-miR-657, hsa-miR-658, hsa-miR-659-3p, hsa-miR-659-5p, hsa-miR-660-3p, hsa-miR-660-5p, hsa-miR-661, hsa-miR-662,
hsa-miR-663a, hsa-miR-663b, hsa-miR-664a-3p, hsa-miR-664a-5p, hsa-miR-664b-3p, hsa-miR-665, hsa-miR-668-3p, hsa-miR-668-5p, hsa-miR-670-3p, hsa-miR-670-5p, hsa-miR-671-3p, hsa-miR-671-5p, hsa-miR-6715b-3p, hsa-miR-6715b-5p, hsa-miR-6716-5p, hsa-miR-6717-5p, hsa-miR-6718-5p, hsa-miR-6719-3p, hsa-miR-6720-3p, hsa-miR-6720-5p, hsa-miR-6721-5p, hsa-miR-6722-3p, hsa-miR-6722-5p, hsa-miR-6724-5p, hsa-miR-6726-3p,
hsa-miR-6726-5p, hsa-miR-6727-3p, hsa-miR-6727-5p, hsa-miR-6728-3p, hsa-miR-6728-5p, hsa-miR-6729-3p, hsa-miR-6729-5p, hsa-miR-6730-3p, hsa-miR-6730-5p, hsa-miR-6731-3p, hsa-miR-6731-5p, hsa-miR-6732-3p, hsa-miR-6732-5p, hsa-miR-6733-3p, hsa-miR-6733-5p, hsa-miR-6734-3p, hsa-miR-6734-5p, hsa-miR-6735-3p, hsa-miR-6735-5p, hsa-miR-6736-3p, hsa-miR-6736-5p, hsa-miR-6737-3p, hsa-miR-6737-5p, hsa-miR-6738-3p, hsa-miR-6738-5p,
hsa-miR-6739-3p, hsa-miR-6739-5p, hsa-miR-6740-5p, hsa-miR-6741-3p, hsa-miR-6741-5p, hsa-miR-6742-3p, hsa-miR-6742-5p, hsa-miR-6743-3p, hsa-miR-6743-5p, hsa-miR-6744-3p, hsa-miR-6744-5p, hsa-miR-6745, hsa-miR-6746-3p, hsa-miR-6746-5p, hsa-miR-6747-3p, hsa-miR-6747-5p, hsa-miR-6748-3p, hsa-miR-6748-5p, hsa-miR-6749-3p, hsa-miR-6749-5p, hsa-miR-675-3p, hsa-miR-675-5p, hsa-miR-6750-3p, hsa-miR-6750-5p, hsa-miR-6751-3p,
hsa-miR-6751-5p, hsa-miR-6752-3p, hsa-miR-6752-5p, hsa-miR-6753-3p, hsa-miR-6753-5p, hsa-miR-6754-3p, hsa-miR-6754-5p, hsa-miR-6755-3p, hsa-miR-6755-5p, hsa-miR-6756-3p, hsa-miR-6756-5p, hsa-miR-6757-3p, hsa-miR-6757-5p, hsa-miR-6758-3p, hsa-miR-6758-5p, hsa-miR-6759-3p, hsa-miR-6759-5p, hsa-miR-676-3p, hsa-miR-676-5p, hsa-miR-6760-3p, hsa-miR-6760-5p, hsa-miR-6761-5p, hsa-miR-6762-3p, hsa-miR-6762-5p, hsa-miR-6763-3p,
hsa-miR-6763-5p, hsa-miR-6764-3p, hsa-miR-6764-5p, hsa-miR-6765-3p, hsa-miR-6765-5p, hsa-miR-6766-3p, hsa-miR-6766-5p, hsa-miR-6767-3p, hsa-miR-6768-3p, hsa-miR-6768-5p, hsa-miR-6769a-3p, hsa-miR-6769a-5p, hsa-miR-6769b-3p, hsa-miR-6769b-5p, hsa-miR-6770-3p, hsa-miR-6770-5p, hsa-miR-6771-3p, hsa-miR-6771-5p, hsa-miR-6772-3p, hsa-miR-6772-5p, hsa-miR-6773-3p, hsa-miR-6773-5p, hsa-miR-6774-5p, hsa-miR-6775-3p, hsa-miR-6775-5p,
hsa-miR-6776-3p, hsa-miR-6776-5p, hsa-miR-6777-3p, hsa-miR-6777-5p, hsa-miR-6778-3p, hsa-miR-6778-5p, hsa-miR-6779-3p, hsa-miR-6779-5p, hsa-miR-6780a-3p, hsa-miR-6780a-5p, hsa-miR-6780b-3p, hsa-miR-6780b-5p, hsa-miR-6781-3p, hsa-miR-6781-5p, hsa-miR-6782-3p, hsa-miR-6782-5p, hsa-miR-6783-3p, hsa-miR-6783-5p, hsa-miR-6784-3p, hsa-miR-6784-5p, hsa-miR-6785-3p, hsa-miR-6785-5p, hsa-miR-6786-3p, hsa-miR-6786-5p, hsa-miR-6787-3p,
hsa-miR-6787-5p, hsa-miR-6788-3p, hsa-miR-6788-5p, hsa-miR-6789-3p, hsa-miR-6789-5p, hsa-miR-6790-3p, hsa-miR-6790-5p, hsa-miR-6791-3p, hsa-miR-6791-5p, hsa-miR-6792-3p, hsa-miR-6792-5p, hsa-miR-6793-3p, hsa-miR-6793-5p, hsa-miR-6794-3p, hsa-miR-6794-5p, hsa-miR-6795-3p, hsa-miR-6795-5p, hsa-miR-6796-3p, hsa-miR-6796-5p, hsa-miR-6797-3p, hsa-miR-6797-5p, hsa-miR-6798-5p, hsa-miR-6799-3p, hsa-miR-6799-5p, hsa-miR-6800-3p,
hsa-miR-6800-5p, hsa-miR-6801-3p, hsa-miR-6801-5p, hsa-miR-6802-3p, hsa-miR-6802-5p, hsa-miR-6803-3p, hsa-miR-6803-5p, hsa-miR-6804-3p, hsa-miR-6804-5p, hsa-miR-6805-3p, hsa-miR-6805-5p, hsa-miR-6806-3p, hsa-miR-6806-5p, hsa-miR-6807-3p, hsa-miR-6807-5p, hsa-miR-6808-3p, hsa-miR-6808-5p, hsa-miR-6809-3p, hsa-miR-6809-5p, hsa-miR-6810-3p, hsa-miR-6810-5p, hsa-miR-6811-3p, hsa-miR-6811-5p, hsa-miR-6812-5p, hsa-miR-6813-3p,
hsa-miR-6813-5p, hsa-miR-6814-5p, hsa-miR-6815-3p, hsa-miR-6815-5p, hsa-miR-6816-3p, hsa-miR-6816-5p, hsa-miR-6817-3p, hsa-miR-6817-5p, hsa-miR-6818-3p, hsa-miR-6818-5p, hsa-miR-6819-3p, hsa-miR-6819-5p, hsa-miR-6820-3p, hsa-miR-6820-5p, hsa-miR-6821-3p, hsa-miR-6821-5p, hsa-miR-6822-3p, hsa-miR-6822-5p, hsa-miR-6823-3p, hsa-miR-6823-5p, hsa-miR-6824-3p, hsa-miR-6824-5p, hsa-miR-6825-3p, hsa-miR-6825-5p, hsa-miR-6826-3p,
hsa-miR-6826-5p, hsa-miR-6827-3p, hsa-miR-6827-5p, hsa-miR-6828-3p, hsa-miR-6828-5p, hsa-miR-6829-3p, hsa-miR-6829-5p, hsa-miR-6830-3p, hsa-miR-6830-5p, hsa-miR-6831-3p, hsa-miR-6831-5p, hsa-miR-6832-3p, hsa-miR-6832-5p, hsa-miR-6833-3p, hsa-miR-6833-5p, hsa-miR-6834-3p, hsa-miR-6834-5p, hsa-miR-6835-3p, hsa-miR-6835-5p, hsa-miR-6836-3p, hsa-miR-6836-5p, hsa-miR-6837-3p, hsa-miR-6837-5p, hsa-miR-6838-3p, hsa-miR-6838-5p,
hsa-miR-6839-3p, hsa-miR-6839-5p, hsa-miR-6840-3p, hsa-miR-6840-5p, hsa-miR-6841-3p, hsa-miR-6841-5p, hsa-miR-6842-3p, hsa-miR-6842-5p, hsa-miR-6843-3p, hsa-miR-6844, hsa-miR-6845-3p, hsa-miR-6845-5p, hsa-miR-6846-3p, hsa-miR-6846-5p, hsa-miR-6847-3p, hsa-miR-6847-5p, hsa-miR-6848-3p, hsa-miR-6848-5p, hsa-miR-6849-3p, hsa-miR-6849-5p, hsa-miR-6850-3p, hsa-miR-6851-3p, hsa-miR-6851-5p, hsa-miR-6852-3p, hsa-miR-6852-5p,
hsa-miR-6853-3p, hsa-miR-6853-5p, hsa-miR-6854-5p, hsa-miR-6855-3p, hsa-miR-6855-5p, hsa-miR-6856-3p, hsa-miR-6856-5p, hsa-miR-6857-3p, hsa-miR-6857-5p, hsa-miR-6858-3p, hsa-miR-6858-5p, hsa-miR-6859-3p, hsa-miR-6859-5p, hsa-miR-6860, hsa-miR-6861-3p, hsa-miR-6861-5p, hsa-miR-6862-3p, hsa-miR-6862-5p, hsa-miR-6863, hsa-miR-6864-3p, hsa-miR-6864-5p, hsa-miR-6865-3p, hsa-miR-6865-5p, hsa-miR-6866-3p, hsa-miR-6866-5p,
hsa-miR-6867-3p, hsa-miR-6867-5p, hsa-miR-6868-3p, hsa-miR-6868-5p, hsa-miR-6869-5p, hsa-miR-6870-3p, hsa-miR-6870-5p, hsa-miR-6871-3p, hsa-miR-6871-5p, hsa-miR-6872-3p, hsa-miR-6873-3p, hsa-miR-6873-5p, hsa-miR-6874-3p, hsa-miR-6874-5p, hsa-miR-6875-3p, hsa-miR-6875-5p, hsa-miR-6876-3p, hsa-miR-6876-5p, hsa-miR-6877-3p, hsa-miR-6877-5p, hsa-miR-6878-3p, hsa-miR-6878-5p, hsa-miR-6879-3p, hsa-miR-6879-5p, hsa-miR-6880-3p,
hsa-miR-6880-5p, hsa-miR-6881-3p, hsa-miR-6881-5p, hsa-miR-6882-3p, hsa-miR-6882-5p, hsa-miR-6883-5p, hsa-miR-6884-3p, hsa-miR-6884-5p, hsa-miR-6885-3p, hsa-miR-6885-5p, hsa-miR-6886-3p, hsa-miR-6886-5p, hsa-miR-6887-3p, hsa-miR-6887-5p, hsa-miR-6888-3p, hsa-miR-6888-5p, hsa-miR-6889-3p, hsa-miR-6889-5p, hsa-miR-6890-3p, hsa-miR-6890-5p, hsa-miR-6891-3p, hsa-miR-6891-5p, hsa-miR-6892-3p, hsa-miR-6892-5p, hsa-miR-6893-3p,
hsa-miR-6893-5p, hsa-miR-6894-3p, hsa-miR-6894-5p, hsa-miR-6895-3p, hsa-miR-6895-5p, hsa-miR-7-1-3p, hsa-miR-7-2-3p, hsa-miR-7-5p, hsa-miR-708-3p, hsa-miR-708-5p, hsa-miR-7106-3p, hsa-miR-7106-5p, hsa-miR-7107-3p, hsa-miR-7107-5p, hsa-miR-7108-3p, hsa-miR-7108-5p, hsa-miR-7109-3p, hsa-miR-7109-5p, hsa-miR-711, hsa-miR-7110-3p, hsa-miR-7110-5p, hsa-miR-7111-3p, hsa-miR-7111-5p, hsa-miR-7112-3p, hsa-miR-7112-5p,
hsa-miR-7113-3p, hsa-miR-7113-5p, hsa-miR-7114-3p, hsa-miR-7114-5p, hsa-miR-7150, hsa-miR-7151-3p, hsa-miR-7151-5p, hsa-miR-7152-3p, hsa-miR-7152-5p, hsa-miR-7153-3p, hsa-miR-7153-5p, hsa-miR-7154-3p, hsa-miR-7154-5p, hsa-miR-7155-3p, hsa-miR-7155-5p, hsa-miR-7156-3p, hsa-miR-7156-5p, hsa-miR-7157-3p, hsa-miR-7157-5p, hsa-miR-7158-3p, hsa-miR-7158-5p, hsa-miR-7159-3p, hsa-miR-7159-5p, hsa-miR-7160-3p, hsa-miR-7160-5p,
hsa-miR-7161-3p, hsa-miR-7161-5p, hsa-miR-7162-3p, hsa-miR-7162-5p, hsa-miR-718, hsa-miR-744-3p, hsa-miR-744-5p, hsa-miR-7515, hsa-miR-758-3p, hsa-miR-758-5p, hsa-miR-759, hsa-miR-760, hsa-miR-761, hsa-miR-762, hsa-miR-764, hsa-miR-765, hsa-miR-766-3p, hsa-miR-766-5p, hsa-miR-767-3p, hsa-miR-767-5p, hsa-miR-769-3p, hsa-miR-769-5p, hsa-miR-770-5p, hsa-miR-7703, hsa-miR-7704,
hsa-miR-7705, hsa-miR-7843-3p, hsa-miR-7843-5p, hsa-miR-7844-5p, hsa-miR-7845-5p, hsa-miR-7847-3p, hsa-miR-7848-3p, hsa-miR-7849-3p, hsa-miR-7850-5p, hsa-miR-7851-3p, hsa-miR-7852-3p, hsa-miR-7853-5p, hsa-miR-7854-3p, hsa-miR-7855-5p, hsa-miR-7856-5p, hsa-miR-7973, hsa-miR-7974, hsa-miR-7975, hsa-miR-7976, hsa-miR-7977, hsa-miR-7978, hsa-miR-802, hsa-miR-8052, hsa-miR-8053, hsa-miR-8054,
hsa-miR-8055, hsa-miR-8056, hsa-miR-8057, hsa-miR-8058, hsa-miR-8059, hsa-miR-8060, hsa-miR-8061, hsa-miR-8062, hsa-miR-8063, hsa-miR-8064, hsa-miR-8065, hsa-miR-8066, hsa-miR-8067, hsa-miR-8068, hsa-miR-8069, hsa-miR-8070, hsa-miR-8071, hsa-miR-8072, hsa-miR-8073, hsa-miR-8074, hsa-miR-8075, hsa-miR-8076, hsa-miR-8077, hsa-miR-8079, hsa-miR-8080,
hsa-miR-8081, hsa-miR-8082, hsa-miR-8083, hsa-miR-8084, hsa-miR-8085, hsa-miR-8086, hsa-miR-8087, hsa-miR-8088, hsa-miR-8089, hsa-miR-8485, hsa-miR-873-3p, hsa-miR-873-5p, hsa-miR-874-3p, hsa-miR-874-5p, hsa-miR-875-3p, hsa-miR-875-5p, hsa-miR-876-3p, hsa-miR-876-5p, hsa-miR-877-3p, hsa-miR-877-5p, hsa-miR-885-3p, hsa-miR-885-5p, hsa-miR-887-3p, hsa-miR-887-5p, hsa-miR-888-3p,
hsa-miR-888-5p, hsa-miR-889-3p, hsa-miR-890, hsa-miR-891a-3p, hsa-miR-891b, hsa-miR-892a, hsa-miR-892b, hsa-miR-892c-3p, hsa-miR-892c-5p, hsa-miR-9-3p, hsa-miR-9-5p, hsa-miR-920, hsa-miR-921, hsa-miR-922, hsa-miR-924, hsa-miR-92a-1-5p, hsa-miR-92a-2-5p, hsa-miR-92a-3p, hsa-miR-92b-3p, hsa-miR-92b-5p, hsa-miR-93-3p, hsa-miR-93-5p, hsa-miR-933, hsa-miR-935, hsa-miR-936,
hsa-miR-937-3p, hsa-miR-937-5p, hsa-miR-938, hsa-miR-939-3p, hsa-miR-939-5p, hsa-miR-940, hsa-miR-941, hsa-miR-942-3p, hsa-miR-942-5p, hsa-miR-943, hsa-miR-944, hsa-miR-95-3p, hsa-miR-95-5p, hsa-miR-9500, hsa-miR-96-3p, hsa-miR-96-5p, hsa-miR-98-3p, hsa-miR-98-5p, hsa-miR-99a-3p, hsa-miR-99a-5p, hsa-miR-99b-3p, hsa-miR-99b-5p
